Organism: Homo sapiens
Source: miEAA, miRTarBase mature

microRNAs (50):
- hsa-miR-1271-5p
- hsa-miR-141-3p
- hsa-miR-142-3p
- hsa-miR-1468-3p
- hsa-miR-181d-5p
- hsa-miR-182-5p
- hsa-miR-19a-3p
- hsa-miR-19b-3p
- hsa-miR-200a-3p
- hsa-miR-200b-3p
- hsa-miR-200c-3p
- hsa-miR-21-5p
- hsa-miR-2682-5p
- hsa-miR-26a-5p
- hsa-miR-302c-3p
- hsa-miR-3148
- hsa-miR-3192-3p
- hsa-miR-33a-3p
- hsa-miR-34b-5p
- hsa-miR-3613-3p
- hsa-miR-3681-5p
- hsa-miR-3714
- hsa-miR-409-3p
- hsa-miR-429
- hsa-miR-4473
- hsa-miR-449c-5p
- hsa-miR-4671-3p
- hsa-miR-4735-5p
- hsa-miR-4762-3p
- hsa-miR-4775
- hsa-miR-4777-3p
- hsa-miR-512-3p
- hsa-miR-520f-3p
- hsa-miR-548aj-5p
- hsa-miR-548au-3p
- hsa-miR-548aw
- hsa-miR-548f-5p
- hsa-miR-548g-5p
- hsa-miR-548x-5p
- hsa-miR-590-3p
- hsa-miR-605-3p
- hsa-miR-6073
- hsa-miR-6124
- hsa-miR-648
- hsa-miR-668-3p
- hsa-miR-6740-5p
- hsa-miR-6849-5p
- hsa-miR-7150
- hsa-miR-875-5p
- hsa-miR-96-5p

microRNA set: MALT1
